Renal glomerular disease
Homo sapiens, DisGeNET, curated associations

UMLS: C0268731
Class: Disease or Syndrome

Associated genes (23):
- COL4A5 (collagen type IV alpha 5 chain): score 0.44; GENOMICS_ENGLAND; 0 papers
- LMX1B (LIM homeobox transcription factor 1 beta): score 0.42; GENOMICS_ENGLAND; 0 papers
- WT1 (WT1 transcription factor): score 0.42; GENOMICS_ENGLAND; 0 papers
- TRPC6 (transient receptor potential cation channel subfamily C member 6): score 0.40; GENOMICS_ENGLAND; 0 papers
- SMARCAL1 (SNF2 related chromatin remodeling annealing helicase 1): score 0.40; GENOMICS_ENGLAND; 0 papers
- NPHS2 (NPHS2 stomatin family member, podocin): score 0.34; GENOMICS_ENGLAND; 0 papers
- INF2 (inverted formin 2): score 0.34; GENOMICS_ENGLAND; 0 papers
- COL4A3 (collagen type IV alpha 3 chain): score 0.32; GENOMICS_ENGLAND; 0 papers
- CLCN5 (Cl-/H+ antiporter 5): score 0.31; GENOMICS_ENGLAND; 0 papers
- COL4A4 (collagen type IV alpha 4 chain): score 0.31; GENOMICS_ENGLAND; 0 papers
- APOA1 (apolipoprotein A1): score 0.30; GENOMICS_ENGLAND; 0 papers
- CDKN1C (cyclin dependent kinase inhibitor 1C): score 0.30; GENOMICS_ENGLAND; 0 papers
- CREBBP (CREB binding lysine acetyltransferase): score 0.30; GENOMICS_ENGLAND; 0 papers
- ANOS1 (anosmin 1): score 0.30; GENOMICS_ENGLAND; 0 papers
- KRAS (KRas proto-oncogene, GTPase): score 0.30; GENOMICS_ENGLAND; 0 papers
- NPHS1 (NPHS1 adhesion molecule, nephrin): score 0.30; GENOMICS_ENGLAND; 0 papers
- PAX2 (paired box 2): score 0.30; GENOMICS_ENGLAND; 0 papers
- SALL1 (spalt like transcription factor 1): score 0.30; GENOMICS_ENGLAND; 0 papers
- SLC12A3 (solute carrier family 12 member 3): score 0.30; GENOMICS_ENGLAND; 0 papers
- UMOD (uromodulin): score 0.30; GENOMICS_ENGLAND; 0 papers
- NPHP3 (nephrocystin 3): score 0.30; GENOMICS_ENGLAND; 0 papers
- PLCE1 (phospholipase C epsilon 1): score 0.30; GENOMICS_ENGLAND; 0 papers
- CRB2 (crumbs cell polarity complex component 2): score 0.30; GENOMICS_ENGLAND; 0 papers
